Organism: Homo sapiens
Source: Harmonizome dataset CCLE Cell Line Gene Mutation Profiles
Set type: cell line
Association: gene-cell line associations by mutation of gene in cell line
Measurement: gene mutation by hybrid capture sequencing

Genes (89):
HNF1A PASK MSH3 MCL1 CLTCL1 PAX3 CACNA1F PDE4DIP PIK3C3 VPS13B STK31 TRIM33 PLCB2 ILK NLRP3 EPS15 EPHB6 RUNX1T1 NFATC1 VEGFC NCAM1 NSD2 TLK1 PRKDC BRD2
MAML3 ADGRG4 FANCD2OS FLI1 DYRK1A DGKB MLLT6 XPO4 CPAMD8 NUP214 TTBK1 MITF ITPR2 RAPGEF2 CHD9 FMN2 CDKL1 ERN1 TP63 NUP98 CAMK2D IL21R RECQL4 AKAP9 CXCL12
BCL3 BRSK2 MAML2 ROBO2 MAP3K14 CHD1 VDAC1 KLF6 GRIA3 MYH9 AR TBK1 SGK2 ADAMTSL3 TTN NLRP6 LAMA1 FGFR3 TAB1 TGFB2 NR1H2 MLLT3 PIK3R1 PBX1 TLR3
PDGFRA CACNB2 TCF21 DDR2 MAF MAP3K1 CEP43 KRAS AKAP12 KAT6B BCR ALPK2 EGFR RPS6KC1

Gene list: MM1S
Human B lymphoblast multiple myeloma cell line. (BRENDA Tissue and Enzyme Source Ontology, BTO_0003933)
